Organism: Homo sapiens
Source: Harmonizome dataset GO Biological Process Annotations 2023
Set type: biological process
Association: gene-biological process associations from curated gene annotations
Measurement: association by literature curation

Genes (22):
ACE2, AGT, ANK2, ATP2A1, ATP2A2, ATP2A3, ATP2B1, ATP2B2, ATP2B3, ATP2B4, CORIN, GJA5, NKX2-5, PRKACA, RYR2, SLC8A1, SLC8A2, SLC8A3, TBX5, TMEM65, TNNI3K, TRPC1

Gene set: regulation of cardiac conduction
Link: http://amigo.geneontology.org/amigo/term/GO_1903779
